IGSF1 (Homo sapiens): relations recorded in curated interaction databases

IGSF1 interacts with ACVR1 (BioGRID/HPRD) [PMID 11266516]; ACVR1B (BioGRID/HPRD) [PMID 11266516]; ACVR2A (BioGRID/HPRD) [PMID 11266516]; ACVR2B (BioGRID/HPRD) [PMID 11266516]; ACVRL1 (BioGRID) [PMID 11266516]; BMI1 (IntAct) [PMID 34316702]; BMPR1A (BioGRID) [PMID 11266516]; BMPR1B (BioGRID) [PMID 11266516]; CD81 (IntAct) [PMID 32900848]; HECTD1 (IntAct/BioGRID/HPRD) [PMID 12421765]; IGF1 (BioGRID/HPRD) [PMID 11344214]; INHBA (BioGRID) [PMID 11266516]; INHBB (BioGRID/HPRD) [PMID 11266516]; NEK4 (IntAct/BioGRID) [PMID 25798074]; RANBP10 (IntAct/BioGRID/HPRD) [PMID 12421765]; RPL8 (IntAct/BioGRID) [PMID 30021884]; SLC15A4 (IntAct) [PMID 32433612].